regulation of cellular protein localization (GO:1903827)
Caenorhabditis elegans, WormEnrichr library GO Biological Process GeneRIF

Set type: genes linked to the term through PubMed papers that mention both

Genes (77):
unc-23, lem-3, let-99, dlk-1, ced-3, unc-2, ubc-18, fos-1, mex-3, dpy-27, pbo-1, mbk-1, pry-1, htz-1, nhx-2, sydn-1, zen-4, dapk-1, glr-1, dat-1, cyk-4, ire-1, daf-16, erm-1, agef-1,
chdp-1, unc-101, mig-10, egl-19, ccm-3, trx-1, gck-1, hsp-1, sys-1, tcc-1, cpna-1, dlc-1, zfp-1, cdc-42, efl-1, ptrn-1, cebp-1, daf-2, plk-1, apr-1, mig-5, arf-5, mys-1, lgl-1, dpy-28,
lrk-1, ina-1, let-23, hsp-16.2, ced-10, dsh-2, pinn-1, dpy-26, rab-11.1, gdi-1, let-653, pop-1, cdk-8, smcl-1, lin-18, hlh-30, daf-31, npp-14, fbf-1, slo-1, rei-1, etc-1, ceh-22, cmk-1, slo-2,
pab-1, ify-1
